Axillary_bud
Homo sapiens, Enrichr library Jensen TISSUES

Set type: genes or proteins expressed in a tissue or cell type
Resource: http://tissues.jensenlab.org/

Genes (15):
ZNF10, KIN, TRIT1, NOA1, LRBA, RPL27, SLC25A46, CIPC, IDI1, PSD4, LLGL1, PAX7, TPD52L1, RPS16, AXIN2
